Translation-1 iModulon
Pseudomonas syringae pv. tomato DC3000, iModulonDB, dataset modulome

Function: Ribosomal proteins, atpCG, secY, rpoA
Category: Translation
Method: independent component analysis of an RNA expression compendium
Expression variance explained: 1.32%

Member genes:
- rplK (PSPTO_0615): 50S ribosomal protein L11 [Translation, ribosomal structure and biogenesis]
- rplA (PSPTO_0616): 50S ribosomal protein L1 [Translation, ribosomal structure and biogenesis]
- rplJ (PSPTO_0617): 50S ribosomal protein L10 [Translation, ribosomal structure and biogenesis]
- rplL (PSPTO_0618): 50S ribosomal protein L7/L12 [Translation, ribosomal structure and biogenesis]
- rplD (PSPTO_0627): 50S ribosomal protein L4 [Translation, ribosomal structure and biogenesis]
- rplW (PSPTO_0628): 50S ribosomal protein L23 [Translation, ribosomal structure and biogenesis]
- rplB (PSPTO_0629): 50S ribosomal protein L2 [Translation, ribosomal structure and biogenesis]
- rpsS (PSPTO_0630): 30S ribosomal protein S19 [Translation, ribosomal structure and biogenesis]
- rplV (PSPTO_0631): 50S ribosomal protein L22 [Translation, ribosomal structure and biogenesis]
- rpsC (PSPTO_0632): 30S ribosomal protein S3 [Translation, ribosomal structure and biogenesis]
- rplP (PSPTO_0633): 50S ribosomal protein L16 [Translation, ribosomal structure and biogenesis]
- rpmC (PSPTO_0634): 50S ribosomal protein L29 [Translation, ribosomal structure and biogenesis]
- rpsQ (PSPTO_0635): 30S ribosomal protein S17 [Translation, ribosomal structure and biogenesis]
- rplN (PSPTO_0636): 50S ribosomal protein L14 [Translation, ribosomal structure and biogenesis]
- rplX (PSPTO_0637): 50S ribosomal protein L24 [Translation, ribosomal structure and biogenesis]
- rplE (PSPTO_0638): 50S ribosomal protein L5 [Translation, ribosomal structure and biogenesis]
- rpsN (PSPTO_0639): 30S ribosomal protein S14 [Translation, ribosomal structure and biogenesis]
- rplF (PSPTO_0641): 50S ribosomal protein L6 [Translation, ribosomal structure and biogenesis]
- rplR (PSPTO_0642): 50S ribosomal protein L18 [Translation, ribosomal structure and biogenesis]
- rpsE (PSPTO_0643): 30S ribosomal protein S5 [Translation, ribosomal structure and biogenesis]
- rpmD (PSPTO_0644): 50S ribosomal protein L30 [Translation, ribosomal structure and biogenesis]
- rplO (PSPTO_0645): 50S ribosomal protein L15 [Translation, ribosomal structure and biogenesis]
- secY (PSPTO_0646): preprotein translocase subunit SecY [Intracellular trafficking, secretion, and vesicular transport]
- rpmJ (PSPTO_0647): 50S ribosomal protein L36 [Translation, ribosomal structure and biogenesis]
- rpsD (PSPTO_0650): 30S ribosomal protein S4 [Translation, ribosomal structure and biogenesis]
- rpoA (PSPTO_0651): DNA-directed RNA polymerase subunit alpha [Transcription]
- rplQ (PSPTO_0652): 50S ribosomal protein L17 [Translation, ribosomal structure and biogenesis]
- rplI (PSPTO_4930): 50S ribosomal protein L9 [Translation, ribosomal structure and biogenesis]
- PSPTO_4931: hypothetical protein [Function unknown]
- rpsR (PSPTO_4932): 30S ribosomal protein S18 [Translation, ribosomal structure and biogenesis]
- rpsF (PSPTO_4933): 30S ribosomal protein S6 [Translation, ribosomal structure and biogenesis]
- atpC (PSPTO_5598): F0F1 ATP synthase subunit epsilon [Energy production and conversion]
- atpG (PSPTO_5600): F0F1 ATP synthase subunit gamma [Energy production and conversion]
